Organism: Danio rerio
Source: Alliance of Genome Resources disease annotations
Evidence codes: IEA electronic annotation

Associated genes (11):
- jak2b (Janus kinase 2b): marker via orthology, IEA based on JAK2 (Hsa)
- top2a (DNA topoisomerase II alpha): implicated via orthology, IEA based on TOP2A (Hsa)
- cav1 (caveolin 1): implicated via orthology, IEA based on CAV1 (Hsa)
- stat4 (signal transducer and activator of transcription 4): implicated via orthology, IEA based on STAT4 (Hsa)
- pgfb (placental growth factor b): marker via orthology, IEA based on PGF (Hsa)
- kdr (kinase insert domain receptor (a type III receptor tyrosine kinase)): marker via orthology, IEA based on KDR (Hsa)
- pgfa (placental growth factor a): marker via orthology, IEA based on PGF (Hsa)
- tap2c (transporter associated with antigen processing, subunit type c): implicated via orthology, IEA based on TAP2 (Hsa)
- jak2a (Janus kinase 2a): marker via orthology, IEA based on JAK2 (Hsa)
- tap2a (transporter associated with antigen processing, subunit type a): implicated via orthology, IEA based on TAP2 (Hsa)
- tap2t (transporter associated with antigen processing, subunit type t, teleost specific): implicated via orthology, IEA based on TAP2 (Hsa)

Further genes annotated to more specific terms (1):
- fbn1 (fibrillin 1)

Disease: limited scleroderma
The least progressive form of SYSTEMIC SCLERODERMA with skin thickening restricted to the face, neck and areas distal to the elbows and/or knees, sparing the trunk. The CREST SYNDROME is a form of limited scleroderma.
Identifier: DOID:1577
Synonyms: limited cutaneous systemic sclerosis; limited systemic scleroderma; limited systemic sclerodermas; limited systemic sclerosis
Parent terms: is a systemic scleroderma
Child terms with annotated genes: CREST syndrome (1)
